positive regulation of aortic smooth muscle cell differentiation (GO:1904831)
Homo sapiens, miEAA, GO Annotations indirect mature

microRNAs (31):
hsa-miR-1258 hsa-miR-128-3p hsa-miR-1915-3p hsa-miR-192-5p hsa-miR-215-5p hsa-miR-221-5p hsa-miR-26b-5p hsa-miR-3190-5p hsa-miR-335-5p hsa-miR-346 hsa-miR-3675-3p hsa-miR-3918 hsa-miR-3926 hsa-miR-4433a-3p hsa-miR-4470 hsa-miR-4512 hsa-miR-4684-5p hsa-miR-4685-5p hsa-miR-4768-3p hsa-miR-4786-5p hsa-miR-548as-3p hsa-miR-548s hsa-miR-660-3p hsa-miR-6764-5p hsa-miR-6771-3p
hsa-miR-6791-3p hsa-miR-6829-3p hsa-miR-6837-5p hsa-miR-6849-3p hsa-miR-8073 hsa-miR-942-3p
